Organism: Rattus norvegicus
Source: Gene Ontology annotations
Aspect: molecular function
Evidence codes: IBA biological aspect of ancestor; IDA direct assay; ISO sequence orthology; ISS sequence or structural similarity

Genes annotated directly (2):
- Slc25a20 (solute carrier family 25 member 20): enables, IDA PMID:9731180; IBA
- Slc25a29 (solute carrier family 25 member 29): enables, ISO

Shown not to apply (1):
- Slc25a29 : enables, ISS; ISO

GO term: O-acyl-L-carnitine transmembrane transporter activity
Enables the transfer of O-acyl-L-carnitine from one side of a membrane to the other. O-acyl-L-carnitine is the condensation product of a carboxylic acid and carnitine and is the transport form for a fatty acid crossing the mitochondrial membrane.
Identifier: GO:0015227
Parent terms: is a quaternary ammonium group transmembrane transporter activity
Child terms with annotated genes: carnitine:O-acyl-L-carnitine antiporter activity (1)
